Organism: Homo sapiens
Source: Harmonizome dataset GWASdb SNP-Disease Associations
Set type: disease
Association: gene-disease associations by manual GWAS curation
Measurement: genetic association by data aggregation from genome-wide association and other genetic association studies

Genes (68):
DAZAP1, SLC9C2, PRKCH, CDK1, NOS1AP, ALOX5AP, NALF1, NLRP3, UBL3, OBP2A, SLC39A8, OXR1, ELP4, HYCC1, ENOX1, RCAN3, PIAS4, CAMTA1, PTPRM, CRBN, SPATA13, COX7B2, HHLA2, LRBA, RNF13,
CLSTN2, DPYSL3, ABCA13, CDH8, LRPPRC, RAMP3, ADAMTS8, OTOF, CIMIP2C, CLPTM1, SGCZ, PSPH, CERS6, WWOX, CACNA1D, CSE1L, MGMT, DRC8, PTPN22, RYR3, SEMA6D, MICAL2, ANXA10, PKHD1, IMMP2L,
ZFP28, SLC30A8, DPYD, NDST4, RNF182, LDLRAD4, COL4A2, DGKH, ZFYVE28, CUBN, OPA3, ATXN10, WASHC5, NUAK1, PLEKHA1, TAFA1, CNTNAP2, DCDC2

Gene list: communication disorder
A specific developmental disorder that involves specific developmental disorders of speech and language. (Human Disease Ontology, DOID_2033)
Link: http://jjwanglab.org/gwasdb/gwasdb2/gwasdb2/go_trait/DOID:2033
